Organism: Homo sapiens
Source: ChEA3 tissue library, other lower GI
Content: genes co-expressed with the factor in samples of this tissue

Co-expressed genes (300):
RP4-791C19.1, NF1P5, ZNF271P, RP11-467L13.5, KB-1562D12.2, TP53RK, LNP1, TOMM20L, ZNF311, EEF1E1, PABPC1P2, CEP15, CATSPERT, TAF9, PIGF, RP11-490K7.1, ZSCAN9, CNN2P1, ZNF830, EFCAB14P1, PROX2, RPL22P18, MTND2P11, BTF3P5, QRSL1P2,
PIGC, MEF2AP1, RP11-39E3.4, ZSWIM5P3, ZNF70P1, RP11-390K5.1, COPS8P2, RNASEH2CP1, KRT8P35, RP11-216P16.6, C1orf52, AC079834.1, HIGD2B, ZNF485, EXOSC8, RP11-307N16.7, PPIAP32, RP11-378J18.6, POLR2K, COQ7, NDUFS4, RP11-139K1.2, HMGB1P19, RP11-578F21.9, AC108059.4,
SMIM10L1, XTBD1P1, ELP5, STEAP1, MEAF6, NUDT15, CCT6P4, AC124914.3, RP5-849H19.2, KRT18P21, CA5BP1, UBE2D4, CNFN, RAD1, NR2E1, KLK13, ANAPC10, NPM2, RPL21P28, RPS24P18, IFT88, TMEM218, HSF2, RPS3AP25, PSAT1P3,
HTR5A, AL049758.2, RP11-686D22.7, MRPL19, IER3IP1, AC019050.1, DCAF12L1, LETM2, POLR3GP2, ZCRB1, PRR4, DAPL1, SLC25A17, PARP2, AC105052.1, TMEM126B, LRRC42, RP11-8J9.5, CDK5RAP1, RPL10AP1, TYW3, DCUN1D5, ZNF519P3, CKS2, AC138645.2,
RP11-110J1.2, HMGB1P37, DRD5, OR1N2, RP11-68D16.2, RP11-182N22.7, SETP16, ENO1P1, ZNF438, MRPS14, AC104634.3, HIKESHI, CNTF, HMGN1P36, NEIL2, UQCC6, ACOT2, ALG1L15P, SMARCAL1, AC007229.3, SRPRB, VIM2P, DNAJA2, PCDHA2, MRPS23,
C18ORF21, RP4-612B18.3, PAK1IP1, RBMXL1, CNN2P10, MIPEPP1, AC083875.2, ISCA2, TIMCC, NRBF2, COMMD3, AC008592.3, LDAH, SUPT3H, ZNF416, C1GALT1C1L, SPIN2A, TGIF2P1, LEP, RP11-83J16.1, DUSP12, GRPEL1, TOX4P1, RP11-639F1.2, HMGN2P4,
PLSCR2, RP1-138B7.6, AC009060.1, COA5, KRT8P42, RP11-57K17.1, PPM1E, RP11-170M17.2, RTL8A, FAM133DP, RP11-513D4.1, RP11-211N8.3, TMEM14C, GTF2H5, UBE2T, GAPDHP69, SLC7A5P2, FAM86B1, EIF3LP2, SLC9B2, RP11-196G11.1, RYKP1, DENND10, NXPH3, RP11-314A20.1,
RBMX2P3, TBP, AC093106.4, RPSAP54, PALM2AKAP2, TUNAR, RP11-38O23.4, TXNL1, ALG1L7P, CDK4P1, S100Z, TM2D2, RBM4, CCDC190, ALG1L12P, RPL21P119, SUMO2, TRIM29, RP11-805F19.4, PIGP, TPI1P3, TAF12, SUB1, CTD-2014B16.2, AC006538.4,
RAB42P1, TMEM60, RP11-104G3.7, PFN1P1, RP11-420B22.2, SSR3, MIX23, EIF1AD, TMEM9, ZNF836, RP11-195F19.5, C1D, RP11-216L13.21, QPCT, ATXN7L1, GLRX3, PDCL3P5, AC037459.4, PHF5A, ACTR8, GTF3C6, AC010980.2, HPF1, FRMPD2B, SLC10A6,
RP11-108O10.8, ZCCHC9, CLEC19A, PRR5-ARHGAP8, EEF1B2P6, MRPL50, EMC9, CCDC148, ELOC, GSTZ1, PHB1P15, ZNHIT3, PPM1N, ALKBH1, CHCHD4, SSBP1, TTI1, ZNF214, METTL18, COQ5, EIF1B, TMEM14A, MTATP6P27, KATNA1, CCDC62,
TRIM62, NAA80, PDE6D, HNRNPA1P6, METTL5, SNX24, AL031664.1, ABRACL, SNRNP25, ZSCAN16, TAC3, RAC1P5, FIZ1, HAUS4, ZNF433, XKR8, MSANTD4, NUDT5, RASSF10, RP3-453I5.2, ZNF85, GSTT1, PHOSPHO2, GLULP4, MBIP,
EEF1GP4, ZNF233, AC004386.4, RP11-274B18.3, TSN, ST20-MTHFS, NKAPL, IAH1, RP11-373E16.1, RP11-77O7.1, FAS, AC007040.11, LRRTM1, C1QTNF2, RPL23AP82, TIMM8A, REEP5, PMF1, NDUFAF5, PPIAP6, CMC1, KGD4, UFSP2, UBBP3, LSM2

Transcription factor: ZNF77 (zinc finger protein 77)
